Organism: Homo sapiens
Source: Enrichr library Rummagene transcription factors
Set type: gene sets mined from supplementary tables of open-access papers
Resource: https://rummagene.com/

Genes (1040):
AACS AASDH AASDHPPT AATF ABCE1 ABHD11 ABHD14A ACAD9 ACADM ACAP3 ACO2 ACOX1 ACSL5 ACTG1 ACTR2 ADAM12 ADAMTSL4 ADAT1 ADH5 ADO ADPGK AGPAT5 AHCY AHI1 AHSA1
AIMP2 AKAP1 AKR1A1 AKT1S1 ALDH18A1 ALDH1A3 ALDH2 ALG11 ALKBH5 AMD1 AMPD2 AMPD3 ANAPC5 ANP32B AP1M1 AP2A2 AP3D1 APC APEX1 APP APRT ARF1 ARF4 ARHGDIA ARMC8
ARSB ARV1 ASCL2 ASNS ATAD2 ATAD3A ATAD3B ATAD3C ATF4 ATF7 ATG5 ATIC ATL3 ATM ATP23 ATP5F1D ATP5F1E ATP5F1EP2 ATP5MC2 ATP5MG ATP5MGL AVEN AVP AVPI1 AZIN1
B3GALNT2 B3GALT6 BANF1 BANP BAP1 BAX BBC3 BCAT1 BCL2L12 BCL3 BEND3 BIRC6 BLCAP BMP4 BMS1 BOP1 BRCA2 BRD2 BRIX1 BSG BYSL C1QBP CACYBP CAD CALM2
CAND1 CAPN10 CASP8 CBS CCAR1 CCDC126 CCDC134 CCDC47 CCDC73 CCDC86 CCKBR CCNB1 CCND1 CCND2 CCNE2 CCT2 CCT3 CCT4 CCT5 CCT6A CCT7 CCT8 CD63 CDCA7 CDK10
CDK11A CDK11B CDK4 CDK5RAP3 CDK7 CDK8 CDT1 CEACAM1 CEACAM5 CEACAM6 CEACAM7 CEBPA CEBPZ CELF4 CETN3 CFDP1 CHCHD4 CHD1 CHERP CHRAC1 CHRNB1 CHST12 CISD1 CITED2 CLCN6
CLNS1A CLPP CMC1 CMTM7 CMTR2 CNBP CNPY2 CNPY3 COPS7A COX18 COX5A CPNE8 CRTC1 CSDE1 CSNK1G2 CSNK2A1 CSNK2A3 CSTB CSTF1 CSTF2 CTBP2 CTSF CTU1 CYP20A1 DAP
DAZAP1 DBI DCK DCTD DDAH1 DDB1 DDOST DDX10 DDX18 DDX21 DDX27 DDX31 DDX41 DDX49 DDX50 DDX51 DDX54 DDX56 DFFB DGAT2 DHPS DHRS13 DHX33 DIMT1 DIS3
DKC1 DLGAP4 DMP1 DNAJA3 DNAJB4 DNAJC11 DNAJC16 DNAJC2 DNAJC27 DNMT1 DOCK9 DPAGT1 DPH5 DPH6 DRC4 DRG2 DTWD1 DTYMK DUS3L EARS2 EBNA1BP2 ECE2 EEF1A1 EEF1A1P5 EEF1A2
EEF1D EEF1E1 EGLN1 EGR3 EHD1 EHMT2 EID1 EIF1AX EIF1AY EIF2B1 EIF2B3 EIF2S1 EIF3A EIF3B EIF3E EIF3J EIF3M EIF4A1 EIF4A2 EIF4B EIF4G1 EIF4H EIF5A EIF5A2 EIF5AL1
ELAC2 ELK1 ELL ELP6 ENOPH1 ENPP1 ENTPD4 ENTPD6 EPRS1 EPS15L1 ERCC6 ESF1 ESYT1 ETS2 EXOSC1 EXOSC2 EXOSC3 EXOSC5 EXOSC7 EXOSC8 EXTL2 FADS3 FAH FAHD1 FAM149A
FARSA FARSB FASN FASTKD2 FASTKD4 FBL FBXL5 FGFR4 FHIP2A FKBP10 FNBP4 FOSL1 FOSL2 FOXK2 FOXM1 FOXN2 FOXP4 FPGS FTSJ3 FXN FYRD1 FZR1 G6PC3 G6PD GAK
GALNS GALT GAMT GAP43 GAPDH GAR1 GART GCLC GCSH GDI2 GJA1 GLA GMPR2 GNAS GNL2 GNL3 GNPNAT1 GOLIM4 GOLT1B GOT2 GPATCH4 GPBAR1 GPN3 GPR176 GPR4
GRWD1 GSK3B GSPT1 GSR GSTO1 GSTP1 GTF2IRD2 GTF2IRD2B GTF3C6 GTPBP4 GTPBP6 H2AX H2AZ1 HAS2 HBA1 HBA2 HBB HBD HDAC3 HDGF HDHD2 HEATR1 HEATR3 HELLS HEMK2
HERPUD1 HES1 HGH1 HGSNAT HIF1A HINT1 HINT3 HK2 HM13 HMBS HMGN2 HNRNPA1 HNRNPA1L2 HNRNPA1L3 HNRNPA2B1 HNRNPDL HNRNPF HSD11B2 HSF1 HSP90AB1 HSP90AB3P HSPA8 HSPA9 HSPD1 HSPH1
HUWE1 IARS1 ICAM1 ICAM5 ID3 IFRD2 IL11RA IL1R1 ILF2 IMP3 IMPA2 IMPDH1 IMPDH2 INO80 INSR IPO13 IPO4 IPO5 IPO7 IQGAP1 IRAK1BP1 IRF2 IRF3 ISG20 ISY1
ISY1-RAB43 ITFG2 ITGB1 JUN KARS1 KAT2A KCMF1 KDM3A KDM5C KLF1 KLF16 KLHDC4 KPNA1 KPNA3 KPNB1 KRR1 KTI12 LAMB2 LAMTOR2 LAPTM4A LBR LDHA LDLRAD3 LEMD2 LIFR
LIG3 LLPH LMF1 LMNA LOXL1 LPIN3 LRP1 LRP8 LRRC8A LRRC8B LSM14B LSM8 LTBP4 LTV1 LYAR MACROD1 MAFK MAGEA1 MAGEA10 MAGEA11 MAGEA12 MAGEA2 MAGEA2B MAGEA3 MAGEA4
MAGEA6 MAGEA8 MAGEA9 MAGEA9B MAK16 MAN1A2 MAN2A2 MAP1LC3B MAP1LC3B2 MAP2K3 MAP2K7 MAPK8 MAST2 MAT2A MATR3 MBD3 MBTPS1 MCL1 MCM2 MCM3 MCM5 MCM6 MCM7 MCPH1 MDN1
MED11 MED21 MED8 MELTF MEPCE MET METAP2 METTL1 METTL3 METTL8 MFAP3L MGA MGST1 MIX23 MKNK1 MLXIP MMP3 MNT MNX1 MORF4L1 MORF4L2 MPHOSPH10 MPO MRM1 MRM3
MRPL1 MRPL12 MRPL15 MRPL16 MRPL23 MRPL3 MRPL44 MRPL47 MRPL49 MRPL50 MRPL52 MRPL54 MRPS18B MRPS5 MRTO4 MSH6 MSN MST1 MST1L MTCH2 MTDH MTG1 MTHFD1 MTHFD1L MTHFD2
MTHFR MTMR12 MTMR6 MTOR MUC1 MVD MYBBP1A MYCL MYCLP1 NAA10 NAA15 NAA50 NACA NAP1L1 NAPEPLD NASP NAT10 NCBP2 NCBP2L NDRG1 NEFM NEK4 NHERF2 NHP2 NIFK
NIP7 NIT1 NKTR NLE1 NME1 NME1-NME2 NME2 NME2P1 NOB1 NOC3L NOC4L NOD1 NOL11 NOL12 NOL8 NOLC1 NOP14 NOP16 NOP2 NOP56 NOTCH4 NPM1 NPM3 NPR3 NR1D1
NR2C2AP NR4A2 NRAS NSUN2 NTHL1 NTMT1 NTN3 NUCLEOLIN NUDCD1 NUDCD2 NUDT6 NUDT9 NUP214 NUP37 NUP43 NUP50 NUP58 NUP85 NUTF2 OCA2 ODAD4 OLA1 ORC6 OTULIN P4HB
PA2G4 PABPC1 PABPC3 PABPC4 PAICS PAIP2B PAPOLA PARN PARP1 PAXIP1 PCBP1 PCGF6 PCNT PDCD11 PDCD2 PDHA1 PDIA5 PDPN PDXP PELP1 PER1 PERP PES1 PEX12 PFKL
PGAM1 PGAM4 PGAM5 PHB1 PIGG PIGW PIH1D2 PIK3R2 PIM3 PIP5K1C PITPNB PKM PLA2G4A PLA2G6 PLEC PLEKHA1 PLEKHJ1 PLK1 PNO1 POGLUT1 POLB POLD2 POLR1A POLR1B POLR1E
POLR1G POLR2E POLR3B POLR3D POLR3H POM121 POM121B POM121C POP1 PPA1 PPAN PPAN-P2RY11 PPAT PPBP PPIA PPIB PPID PPP1R14B PPP1R15B PPP1R7 PPP2CB PPRC1 PRAF2 PRDM4 PRDX3
PRDX6 PREP PRKDC PRMT3 PRMT5 PRMT7 PRPF3 PRPS1 PRTN3 PSAT1 PSEN2 PSG1 PSG3 PSG4 PSG6 PSG7 PSG8 PSG9 PSMA3 PSMA4 PSMB1 PSMB3 PSME3 PSMG4 PTBP1
PTEN PTGER2 PTK2 PTMA PTPRS PTRH2 PUF60 PUS1 PUS3 PUS7 PUS7L PWP1 PWP2 PYCR2 PYCR3 QDPR QTGAL QTRT1 QTRT2 RAB8A RACK1 RAE1 RAN RANBP1 RANBP2
RANGRF RARA RARB RASSF1 RBBP4 RBM15 RBM25 RBM3 RBMX RCC1 RCC1L REXO2 REXO4 RFC1 RGS19 RGS2 RHOG RIBC1 RIOK2 RIOX2 RNF126 RNF13 RNF145 RNPS1 RPF2
RPL10A RPL12 RPL13 RPL13A RPL14 RPL18A RPL19 RPL21 RPL22 RPL23A RPL27 RPL27A RPL28 RPL3 RPL30 RPL32 RPL35A RPL37 RPL38 RPL4 RPL5 RPL7L1 RPL8 RPLP0 RPLP0P6
RPLP1 RPP38 RPP40 RPS11 RPS12 RPS15 RPS15A RPS19 RPS21 RPS24 RPS25 RPS26 RPS26P11 RPS27A RPS28 RPS3 RPS3A RPS5 RPS6 RPS6KA4 RPS8 RPS9 RPSA RPSA2 RRN3
RRN3P2 RRP12 RRP15 RRP1B RRP9 RRS1 RSAD1 RSL1D1 RUVBL1 RWDD1 SAFB2 SAMM50 SAP18 SCAF11 SCAMP4 SCAP SCO2 SDAD1 SDC4 SEC24C SEC61A1 SECISBP2 SENP3 SENP5 SEPHS2
SERBP1 SERINC1 SERPINE1 SERTAD2 SET SETSIP SF3B3 SFXN1 SGF29 SGTA SHMT1 SHMT2 SIL1 SINHCAF SIRAL2 SIRT1 SLBP SLC19A1 SLC1A5 SLC25A26 SLC25A28 SLC25A32 SLC25A5 SLC29A2 SLC2A4
SLC33A2 SLC35E4 SLC39A10 SLC3A2 SLC4A2 SLC50A1 SLC75A1 SLC7A1 SLC7A5 SLC9A8 SLCO3A1 SLTM SMARCA2 SMARCA4 SMARCAD1 SMARCB1 SMG7 SMNDC1 SMYD2 SMYD5 SND1 SNRNP35 SNRPA SNRPA1 SNRPD3
SNU13 SNX14 SNX5 SOD1 SOX11 SPCS3 SPRYD4 SRD5A1 SRM SRPK1 SRSF1 SRSF2 SRSF3 SRSF6 SRSF7 SSB SSRP1 ST13 ST13P4 ST13P5 ST3GAL1 STAT3 STAT6 STMN1 STOML2
STT3B STUB1 SUCLG2 SULF1 SUPT3H SUPV3L1 SURF2 SYNGR2 TAF12 TAF1C TAF1D TAF5 TAF5L TARDBP TARS1 TBC1D7 TBL3 TCEA1 TCERG1 TCF12 TCIRG1 TCOF1 TCP1 TDRD3 TELO2
TERT TFB2M TFDP1 TFDP3 TFRC TGFB1 TGFB3 TGIF1 THG1L THOC1 THOP1 THUMPD1 THUMPD3 TIMELESS TIMM10 TIMM23 TIMM23B TIMM9 TIPIN TLE3 TMEM107 TMEM11 TMEM120B TMEM97 TNFRSF8
TOMM20 TOMM5 TOMM70 TOP1 TOP1MT TOPBP1 TP53 TPM2 TRIM2 TRIM27 TRIM65 TRMT1 TRMT10A TRMT11 TRMT6 TRPC4AP TRUB1 TRUB2 TSC2 TSNAX TSR1 TSR2 TTC27 TUBA1B TUBA1C
TUBB TUBB2A TUT1 TWNK TXN TXN2 UBA1 UBA5 UBA52 UBAP2 UBC UBE2K UBE2N UBE2NL UBE3D UBL4A UBR5 UCHL3 UCHL5 UCK2 UCP3 UMPS UROD USO1 USP16
USPL1 UTP11 UTP3 UTP4 VAMP2 VARS1 VAV2 VMA12 VMA22 VPS4B WARS2 WDR12 WDR3 WDR36 WDR4 WDR46 WDR5 WDR70 WDR74 WDR77 WIPF2 WT1 XPOT XRCC6 XRN2
YARS1 YARS2 YBX3 YWHAE ZBED4 ZC3H6 ZC3H8 ZCCHC7 ZDHHC12 ZDHHC3 ZFP36L2 ZGPAT ZHX2 ZMYM6 ZNHIT6

Gene list: PMC4728380-ncomms10153-s8.xlsx-High Affinity MYC Targets-Unnamed 0 MYC
Study: PMC4728380
